PD093196
Homo sapiens, Probes & Drugs

Targets (6):
- GABRA1 (gamma-aminobutyric acid type A receptor subunit alpha1): cellular pActivity 7.77
- GABRA2 (gamma-aminobutyric acid type A receptor subunit alpha2): cellular pActivity 7.09
- GABRA5 (gamma-aminobutyric acid type A receptor subunit alpha5): cellular pActivity 5.84
- GABRB2 (gamma-aminobutyric acid type A receptor subunit beta2): cellular pActivity 7.09
- GABRB3 (gamma-aminobutyric acid type A receptor subunit beta3): cellular pActivity 5.84
- GABRG2 (gamma-aminobutyric acid type A receptor subunit gamma2): cellular pActivity 7.09
